Organism: Homo sapiens
Source: Harmonizome dataset DisGeNET Gene-Disease Associations
Set type: disease
Association: gene-disease associations curated from genetic association studies
Measurement: genetic association by data aggregation from genome-wide association and other genetic association studies

Genes (59):
IDS, DOCK6, MMP2, INF2, DYNC1I1, TCTN3, HSPB1, NSD2, NELFA, HSD17B4, FGFR1, DLL4, SEM1, NOTCH1, PORCN, WNT10B, IRF6, JPH1, EOGT, HINT1, GDAP1, PMP22, ITGB6, SLC52A2, DLX6,
CTDP1, LETM1, RANGAP1, ROR2, DLX5, RPE65, WNT7A, EGR2, ARHGAP31, ARSB, TBX5, MPZ, CKAP4, SBF2, MED12, CDH3, AHSG, UVRAG, NEFL, EPS15L1, NXN, DHCR7, GNPTAB, PLAA, TP63,
BRCA2, PRX, GLI3, BHLHA9, RBPJ, RAD51, BTRC, BSCL2, FGFR3

Set: Claw Hand
Link: https://www.disgenet.org/browser/0/1/0/C0221373
